Gene list: DNAJC2
Species: Homo sapiens
Database: Harmonizome dataset Pathway Commons Protein-Protein Interactions
Description: DnaJ (Hsp40) homolog, subfamily C, member 2. This gene is a member of the M-phase phosphoprotein (MPP) family. The gene encodes a phosphoprotein with a J domain and a Myb DNA-binding domain which localizes to both the nucleus and the cytosol. The protein is capable of forming a heterodimeric complex that associates with ribosomes, acting as a molecular chaperone for nascent polypeptide chains as they exit the ribosome. This protein was identified as a leukemia-associated antigen and expression of the gene is upregulated in leukemic blasts. Also, chromosomal aberrations involving this gene are associated with primary head and neck squamous cell tumors. This gene has a pseudogene on chromosome 6. Alternatively spliced variants which encode different protein isoforms have been described. [provided by RefSeq, Jul 2008] (NCBI Entrez Gene Database, 27000)
Link: http://www.ncbi.nlm.nih.gov/gene/27000
Set type: interacting protein
Association: protein-protein associations from low-throughput or high-throughput protein-protein interaction data
Measurement: association by data aggregation

Genes (11):
- HSPA8 (heat shock protein family A (Hsp70) member 8)
- H2BC7 (H2B clustered histone 7)
- H2AC19 (H2A clustered histone 19)
- RPS27A (ribosomal protein S27a)
- ID1 (inhibitor of DNA binding 1)
- RNF2 (ring finger protein 2)
- EZH2 (enhancer of zeste 2 polycomb repressive complex 2 subunit)
- HSPA14 (heat shock protein family A (Hsp70) member 14)
- EED (embryonic ectoderm development)
- UBC (ubiquitin C)
- H2AC13 (H2A clustered histone 13)
